# ZSCAN5B (zinc finger and SCAN domain containing 5B)

Organism: Homo sapiens
Source: ChEA3 tissue library, pancreas
Content: genes co-expressed with the factor in samples of this tissue

Co-expressed genes (300):
PRR20C, PRR20A, PRR20B, PRR20D, PRR20E, PPP1R26P2, SPATA31A1, CTD-2535P7.2, AC136352.1, RP11-1212A22.7, RP11-114H7.2, RP11-231I13.2, RP11-9J18.1, AC136616.1, ZNF646P1, FOXD4L5, RARRES2P7, OR9G3P, RP11-332P22.2, SPATA31D3, SPATA31A6, FAM90A2P, ABCD1P2, SPATA31B1P, SHISA9,
PDZD9, AC008072.1, SLC29A4P2, RP11-169L17.3, SLC6A10P, SPATA31D2P, ANTXRL, USP17L15, GOLGA8EP, MYCLP2, RP11-104C4.2, CLUHP11, GALR1, AC002523.1, CCDC144NL, FPGT-TNNI3K, TUBB8, DMRTC2, CT476828.21, CT476828.5, FAM47DP, MTND2P20, MYH13, HLA-L, IGFL4,
KCNA1, RP11-402K9.1, SULT1C5P, ZKSCAN3, SLCO1A2, SFTPB, FAM166AP6, SPATA31A3, GRIN2B, OR10U1P, GS1-590J6.2, CYP4A11, RP11-12A20.6, NXF4, OR7E94P, ABCC11, ABCA9, CECR7, ERVW-1, GOLGA8R, NEGR1, PRAMEF9, ZNF670-ZNF695, MTCO1P9, CPN2,
PCSK5, AKR1B15, RP11-432M8.5, AL023806.1, BPIFA3, ACTRT1, SPATA31E2P, SALL1P1, RP13-580B18.2, CYB5R4, REXO1L6P, USP6, FGF13, OR2T27, NUP210P1, RP11-692E14.1, RP11-407P18.1, OPN1MW3, CCDC125, TTC24, UTS2B, APOL4, RP11-486O13.3, ROPN1, USP17L2,
PES1P1, RP11-455G16.1, PATE4, USP17L23, DLGAP2, AQP7P5, TUBB8P5, ROCK1P1, MYORG, TCP10L3, RP11-822E23.6, ALG11, LMAN1L, NTRK3, BAGE2, SLC22A25, GLDCP1, SPATA31E1, EPHA3, CYB5R5, SLC27A5, SHC4, CLUHP5, HM190170.1, RP11-726G1.1,
OTOL1, KLF8, SLC14A2, COL20A1, OR4A21P, CMSS1, RP11-21C4.5, KATNAL2, ACE3P, B4GALNT2, CDH8, KIAA2012, PRDM13, STK33, PRAMEF25, MGAT4C, TEX9, RCVRN, IRX6, SPATA31D5P, POU2AF1, GADL1, KLRD1, ANKRD20A19P, CFAP92,
UBQLN3, DUX4L34, WDR89, TTC34, RP11-548K12.4, GOLGA6L22, RP11-12D5.4, CH507-254M2.6, ZAN, ORC6, INO80C, DNAH11, ZC3H11D, CAPS2, KRT38, GJA8, NPAP1P4, ADCYAP1R1, TPH2, CYP2G2P, C16orf78, TEX13D, CHAT, TOGARAM2, MED15P7,
OR11A1, AC092578.1, ACSM5P1, EPS15P1, MPP4, KYNU, PABPC1P12, KCNB1, OR5D14, KCNV1, PCDHA4, USP46, RGR, RP13-150K15.1, TBC1D3P5, RPL3L, TEKTL1, CHP2, LINC00680, RBM22P6, RP11-89K18.1, SIGLEC8, RP11-452D2.2, HNRNPA1P54, ZNF200,
PDE12, IZUMO1R, CST9, CT476828.20, ZNF519, ABCB10P1, SIGLEC21P, GOLGA2P11, MROH4P, RP5-1000K24.2, SFTA3, USP17L7, SIAH1P1, COL6A5, RP11-395L14.13, CICP11, SERPINA13P, LECT2, RAC1P6, NOS2P3, OR4C4P, TBC1D29P, RDH16, RP5-1063M23.3, LA16C-60G3.8,
CDK4P1, POFUT3, SLC7A15P, RP11-536C10.21, FAM169BP, RP11-813B8.1, ITIH6, LPA, SPATA31D1, WTIP, RP11-548K12.5, RFPL4AP1, ZNF562, HNRNPCL3, AZGP1P1, PRAMENP, ADH4, DNAAF4, SLC2A5, GAGE1, DNM1P34, FAM166AP5, TBC1D28, NOBOX, AC105342.1,
INSRR, CYP2E1, MCF2L2, CTCFL, TRIM80P, CETN1, OR14C36, HERC2P4, RP5-875O13.6, PABPC1P8, SUCLG2P4, DUX4L45, MTRFR, RP1-274L7.4, SCN10A, HPSE2, OLA1P3, PCARE, KCNN2, HTRA4, SMAD2, ACADSB, KCNT1, OR6U2P, PRKAG3,
TCAF2, TTC7B, CYP4A22, ABCC12, OR14J1, BX004987.1, DNM1P51, ADCY2, C4orf50, PPIP5K2, CLUHP4, REXO1L1P, ABCA6, RP11-124L9.2, ADGB, RP11-49K24.9, RP11-98J23.1, BPIFB4, CICP8, KCNK18, POLR1HASP, BEST3, DRC11L, SRRM4, HELB
